Organism: Homo sapiens
Source: DSigDB
Evidence: PubChem bioassay activity

Targets (1):
- AR (androgen receptor): Potency 33.4915 uM

Compound: lactic acid
